NONHSAG000185
Homo sapiens, miEAA, NPInter mature

microRNAs (2):
- hsa-miR-377-3p
- hsa-miR-493-5p
